positive regulation of aggrephagy
Rattus norvegicus, Gene Ontology annotations

Any process that activates or increases the frequency, rate or extent of aggrephagy.

Identifier: GO:1905337
Synonyms: up regulation of aggrephagy; up-regulation of aggrephagy; upregulation of aggrephagy
Parent terms: is a positive regulation of macroautophagy; is a regulation of aggrephagy
Regulates: positively regulates aggrephagy
Aspect: biological process
Evidence codes: IEA electronic annotation; ISO sequence orthology; ISS sequence or structural similarity

Genes annotated directly (2):
- Csnk2a1 (casein kinase 2 alpha 1): involved in, ISS; ISO
- Hspb8 (heat shock protein family B (small) member 8): involved in, IEA; ISO

Genes annotated directly: involved in, ISO (4):
Htt, Bag3, Kat5, Zdhhc19
